Gene list: embryo development ending in birth or egg hatching (GO:0009792)
Species: Caenorhabditis elegans
Database: WormEnrichr library GO Biological Process GeneRIF Predicted zscore
Set type: genes predicted for the term from their co-expression with genes already linked to it

Genes (200):
C28H8.3, mma-1, rrf-3, tbc-14, Y54E10A.11, K06B9.4, unc-11, abcf-3, imph-1, kdin-1, ddb-1, fbxa-207, uso-1, mtm-6, smgl-1, F30F8.9, C17H12.2, gldi-8, hipr-1, D2085.7, dars-2, hpo-27, C05D11.1, sart-3, F09E5.10,
ocrl-1, atl-1, fbxc-43, vps-11, C18H2.2, F46F11.1, gly-10, snx-13, vps-8, gst-1, heri-1, ddx-19, fbxa-146, phka-1, dkf-2, nsun-2, W04H10.5, Y59A8B.24, duo-1, gst-10, F59E12.16, Y54G2A.73, dnj-25, ppw-2, gpx-2,
Y54E2A.4, cyk-3, frm-4, F54C9.7, tag-151, bath-12, fln-1, ego-1, gpcp-1, wrn-1, T25B9.9, mlst-8, iars-2, W08G11.3, Y37E3.17, fbxa-10, hsp-75, noa-1, Y71H2B.11, tbc-9, hsp-110, wdr-23, pld-1, pde-2, F35G12.12,
ubr-1, trd-1, ttc-37, B0546.3, fask-1, R10H10.7, F16B4.6, gpdh-3, micu-3, trpp-8, K09F5.4, lars-1, C33A12.3, hum-2, pitr-1, Y32B12B.4, Y57G11C.22, frm-10, msh-6, mtm-1, cra-1, T14B4.1, tif-1A, catp-6, F28C1.3,
K10C3.5, D1046.16, hum-1, B0250.7, K05C4.4, bath-14, let-716, bbs-4, M01F1.4, znfx-1, F44E7.4, fbxa-203, ipgm-1, dyci-1, bpl-1, ubr-4, bre-2, hsp-90, rme-8, pdpr-1, tag-77, tre-2, rop-1, dcaf-1, efr-3,
letm-1, M162.9, eat-6, T04C9.1, Y53C10A.1, ztf-17, ogdh-1, fbxa-193, bbs-5, mars-1, B0001.3, vars-1, Y47G6A.5, unc-16, C13B4.1, T26A5.2, Y71G10AR.4, ears-1, pmr-1, T22D1.3, puf-12, bath-11, ced-7, T28D9.11, gcy-28,
smg-1, dgk-4, fbxl-3, vps-13A, cps-6, gmps-1, pdxk-1, btf-1, gdh-1, gpi-1, nrde-2, sahd-1, glt-4, tat-3, fbxa-197, marc-6, C44H9.5, cth-2, Y73B3A.20, zim-3, W06H8.2, cua-1, rde-1, R05D3.12, K01A11.3,
F27D9.4, glb-16, xrep-4, unc-14, fbxa-118, plc-4, rmh-1, sphk-1, trp-4, gop-1, tpp-2, parn-1, polq-1, lrg-1, B0001.2, C30G12.6, scrm-1, C27F2.7, rabx-5, mgl-2, Y42G9A.3, iars-1, haf-2, ecps-1, F55F8.3
